decreased erythrocyte cell number
Rattus norvegicus, Rat Genome Database, Mammalian Phenotype annotations

reduced number of the cells that transport oxygen, red blood cells, per unit

Identifier: MP:0002875
Synonyms: decreased definitive erythrocyte cell number; decreased erythrocyte count; decreased RBC count; decreased red blood cell count; erythrocytopenia; erythropenia
Parent terms: is a abnormal erythrocyte cell number; is a decreased myeloid cell number

Genes whose perturbation gives this phenotype (4):
- F8 (coagulation factor VIII): PMID:20626616
- Lrrk2 (leucine-rich repeat kinase 2): PMID:23799078; PMID:24244710
- Kit (KIT proto-oncogene receptor tyrosine kinase): PMID:1912576
- Cd59b (CD59b molecule): PMID:28212662
